Cell type: Tissue resident macrophage, Peripheral blood
Species: Homo sapiens
Database: CellMarker 2.0
Papers: Single-cell analysis identifies dynamic gene expression networks that govern B cell development and transformation. Nature communications 2021 (PMID 34824268) | Single-cell RNA sequencing reveals induction of distinct trained-immunity programs in human monocytes. The Journal of clinical investigation 2022 (PMID 35133977)
Tissue: Peripheral blood
Condition: normal

Marker genes (3):
- KLF4 (KLF transcription factor 4): experiment (PMID 34824268)
- PTPRC (protein tyrosine phosphatase receptor type C): experiment (PMID 35133977)
- SIGLEC1 (sialic acid binding Ig like lectin 1): experiment (PMID 35133977)
